# GPCRs Class C Metabotropic glutamate pheromone

Organism: Mus musculus
Source: miEAA, miRPathDB WikiPathways mature

microRNAs (2):
- mmu-miR-490-5p
- mmu-miR-714
